# neurofilament cytoskeleton organization

Organism: Homo sapiens
Source: Gene Ontology annotations
Aspect: biological process
Evidence codes: IEA electronic annotation; ISS sequence or structural similarity

A process that is carried out at the cellular level which results in the assembly, arrangement of constituent parts, or disassembly of cytoskeletal structures comprising neurofilaments and their associated proteins.

Genes annotated directly (3):
- ATF2 (activating transcription factor 2): involved in, IEA
- ATP8A2 (ATPase phospholipid transporting 8A2): involved in, IEA
- SOD1 (superoxide dismutase 1): involved in, ISS

Identifier: GO:0060052
Synonyms: neurofilament cytoskeleton organisation
Parent terms: is a intermediate filament cytoskeleton organization
